Gene list: Manouvrier syndrome
Species: Homo sapiens
Database: Enrichr library Rare Diseases GeneRIF Gene Lists
Set type: genes associated with a disease
Resource: https://www.ncbi.nlm.nih.gov/gene/about-generif

Genes (18):
TGFBR2, MSH6, AXIN2, TGFBR1, MIR17HG, ESCO2, POLR1C, POLR1D, TCOF1, EFTUD2, FGFR1, MUTYH, FOXE1, RIPK4, FLVCR2, MSH2, MLH1, RAI1
